FENOFIBRIC ACID
Homo sapiens, DGIdb

Targets (5):
- PPARA (peroxisome proliferator activated receptor alpha): agonist; ChEMBL, DTC
- FABP1 (fatty acid binding protein 1): TTD
- PPARD (peroxisome proliferator activated receptor delta): DTC
- CLCN1 (chloride voltage-gated channel 1): blocker; GuideToPharmacology
- PPARG (peroxisome proliferator activated receptor gamma): DTC
